GO term: regulation of collateral sprouting
Species: Mus musculus
Database: Gene Ontology annotations
Description: Any process that modulates the frequency, rate or extent of collateral sprouting.
Identifier: GO:0048670
Parent terms: is a regulation of developmental growth; is a regulation of axonogenesis; is a regulation of extent of cell growth
Regulates: regulates collateral sprouting
Child terms with annotated genes: negative regulation of collateral sprouting (10); positive regulation of collateral sprouting (14); regulation of collateral sprouting of intact axon in response to injury (1); regulation of collateral sprouting of injured axon (2); regulation of collateral sprouting in absence of injury (3)
Aspect: biological process
Evidence codes: IGI genetic interaction

Genes annotated directly (2):
- Bdnf (brain derived neurotrophic factor): acts upstream of or within, IGI with Fstl4 (occurs in retinal ganglion cell) PMID:24573299
- Fstl4 (follistatin-like 4): acts upstream of or within, IGI with Bdnf (occurs in retinal ganglion cell) PMID:24573299

Further genes annotated to more specific terms (22):
- Bcl11a (BCL11 transcription factor A)
- Crabp2 (cellular retinoic acid binding protein II)
- Dcx (doublecortin)
- Efna5 (ephrin A5)
- Epha7 (Eph receptor A7)
- Fgf13 (fibroblast growth factor 13)
- Ifrd1 (interferon-related developmental regulator 1)
- Ist1 (IST1 factor associated with ESCRT-III)
- Lpar3 (lysophosphatidic acid receptor 3)
- Lrp1 (low density lipoprotein receptor-related protein 1)
- Ngf (nerve growth factor)
- Omg (oligodendrocyte myelin glycoprotein)
- Ptprs (protein tyrosine phosphatase receptor type S)
- Rgma (repulsive guidance molecule family member A)
- Rnd2 (Rho family GTPase 2)
- Rtn4 (reticulon 4)
- Sema4d (sema domain, immunoglobulin domain (Ig), transmembrane domain (TM) and short cytoplasmic domain, (semaphorin) 4D)
- Spart (spartin)
- Ulk1 (unc-51 like kinase 1)
- Ulk2 (unc-51 like kinase 2)
- Wnt3 (WNT family member 3)
- Wnt3a (WNT family member 3A)
